Organism: Homo sapiens
Source: CellMarker 2.0
Tissue: Cartilage
Condition: normal

Marker genes (2):
- ALCAM (activated leukocyte cell adhesion molecule): reported as CD166; experiment (PMID 21496249)
- MCAM (melanoma cell adhesion molecule): reported as CD146; experiment (PMID 23766770)

Cell type: Mesenchymal progenitor cell, Cartilage
Cell Ontology: CL:0000134
Papers: Relative percentage and zonal distribution of mesenchymal progenitor cells in human osteoarthritic and normal cartilage. Arthritis research & therapy 2011 (PMID 21496249) | Prospective isolation of murine and human bone marrow mesenchymal stem cells based on surface markers. Stem cells international 2013 (PMID 23766770)
